GO term: ornithine carbamoyltransferase activity
Species: Macaca mulatta
Database: Gene Ontology annotations
Description: Catalysis of the reaction: carbamoyl phosphate + L-ornithine = phosphate + L-citrulline.
Identifier: GO:0004585
Parent terms: is a carboxyl- or carbamoyltransferase activity
Aspect: molecular function
Evidence codes: IBA biological aspect of ancestor; IEA electronic annotation

Genes annotated directly (2):
- LOC698302 (ornithine transcarbamylase, mitochondrial-like): enables, IEA
- OTC (ornithine transcarbamylase): enables, IEA; IBA
